Organism: Mus musculus
Source: Mouse Genome Informatics, Mammalian Phenotype annotations of single-gene genotypes

Genes whose perturbation gives this phenotype (53):
- Apc (APC, WNT signaling pathway regulator): Apc<Min>/Apc<+> PMID:7954427
- Atad5 (ATPase family, AAA domain containing 5): Atad5<Gt(RRF055)Byg>/Atad5<+> PMID:21901109
- Aurka (aurora kinase A): Aurka<Gt(XQ0149)Wtsi>/Aurka<+> PMID:18801727
- Bub1 (BUB1, mitotic checkpoint serine/threonine kinase): Bub1<tm1.1Jvd>/Bub1<+> PMID:17938250; Bub1<tm2Jvd>/Bub1<+> PMID:17938250; Bub1<tm1.1Jvd>/Bub1<tm2Jvd> PMID:17938250; 4 more
- Bub1b (BUB1B, mitotic checkpoint serine/threonine kinase): Bub1b<tm2.1Jvd>/Bub1b<+> PMID:23300461; Bub1b<tm1.1Jvd>/Bub1b<+> PMID:31738183; Bub1b<tm3.1Jvd>/Bub1b<+> PMID:31738183; 5 more
- Bub3 (BUB3 mitotic checkpoint protein): Bub3<tm1Jvd>/Bub3<+> PMID:12551952
- Ccp110 (centriolar coiled coil protein 110): Ccp110<tm1.2Asw>/Ccp110<tm1.2Asw> PMID:26965371
- Cdc20 (cell division cycle 20): Cdc20<tm1.1Pzg>/Cdc20<tm1.1Pzg> PMID:19528295; Cdc20<tm1.1Pzg>/Cdc20<+> PMID:19528295; Cdc20<Gt(XE368)Byg>/Cdc20<tm1Jvd> PMID:20941357
- Cdc25a (cell division cycle 25A): Cdc25a<tm1Dvb>/Cdc25a<tm1Dvb> PMID:18936171
- Cenpa (centromere protein A): Cenpa<tm2Khac>/Cenpa<tm2Khac> PMID:12906131
- Cep135 (centrosomal protein 135): Cep135<em2Mama>/Cep135<em2Mama> PMID:34237032
- Cep57 (centrosomal protein 57): Cep57<em1Jvd>/Cep57<em1Jvd> PMID:30035751; Cep57<em1Jvd>/Cep57<+> PMID:30035751; Cep57<em2Jvd>/Cep57<+> PMID:30035751
- Col1a1 (collagen, type I, alpha 1): Col1a1<tm11(tetO-Nup88)Jvd>/Col1a1<+> PMID:26731471; Col1a1<tm13(tetO-Nup88)Jvd>/Col1a1<+> PMID:26731471
- Ddx11 (DEAD/H box helicase 11): Ddx11<tm1Jiml>/Ddx11<tm1Jiml> PMID:17611414
- Dido1 (death inducer-obliterator 1): Dido1<tm2Cmar>/Dido1<tm2Cmar> PMID:21660050; Dido1<tm1Cmar>/Dido1<tm2Cmar> PMID:21660050
- Dna2 (DNA replication helicase/nuclease 2): Dna2<tm1.1Lzhg>/Dna2<+> PMID:23604072
- Dot1l (DOT1 like histone lysine methyltransferase): Dot1l<tm1.1Tche>/Dot1l<tm1.1Tche> PMID:18787701
- Ercc1 (excision repair cross-complementing rodent repair deficiency, complementation group 1): Ercc1<tm1Dwm>/Ercc1<tm1Dwm> PMID:8275084
- Fen1 (flap structure specific endonuclease 1): Fen1<tm2.1Bhsh>/Fen1<tm2.1Bhsh> PMID:24608430; Fen1<tm2.1Bhsh>/Fen1<+> PMID:24608430
- Fus (fused in sarcoma): Fus<Gt(U3NeoSV1)HO14Ggh>/Fus<Gt(U3NeoSV1)HO14Ggh> PMID:10655065
- Gadd45a (growth arrest and DNA-damage-inducible 45 alpha): Gadd45a<tm1Ajf>/Gadd45a<tm1Ajf> PMID:10508513
- Hormad1 (HORMA domain containing 1): Hormad1<tm1Rajk>/Hormad1<tm1Rajk> PMID:21079677; Hormad1<tm1Kura>/Hormad1<tm1Kura> PMID:22530760
- Katnb1 (katanin p80 (WD40-containing) subunit B 1): Katnb1<tm1a(EUCOMM)Hmgu>/Katnb1<tm1a(EUCOMM)Hmgu> PMID:25521379
- Klf14 (Kruppel-like transcription factor 14): Klf14<em1Cgw>/Klf14<em1Cgw> PMID:26439168
- Lmna (lamin A): Lmna<Dhe>/Lmna<+> PMID:21464947
- Mad1l1 (MAD1 mitotic arrest deficient 1-like 1): Mad1l1<tm1.1Ktj>/Mad1l1<+> PMID:17210695
- Mad2l1 (MAD2 mitotic arrest deficient-like 1): Mad2l1<tm1Sorg>/Mad2l1<+> PMID:16476774
- Mad2l1bp (MAD2L1 binding protein): Mad2l1bp<tm1.2Itl>/Mad2l1bp<tm1.2Itl> PMID:27374329
- Map9 (microtubule-associated protein 9): Map9<tm1.2Bcgen>/Map9<tm1.2Bcgen> PMID:31662330; Map9<tm1.2Bcgen>/Map9<+> PMID:31662330
- Mbd1 (methyl-CpG binding domain protein 1): Mbd1<tm1Fhg>/Mbd1<tm1Fhg> PMID:12748381
- Nek7 (NIMA (never in mitosis gene a)-related expressed kinase 7): Nek7<tm1Mot>/Nek7<tm1Mot> PMID:20473324
- Oga (O-GlcNAcase): Oga<Gt(YTC085)Byg>/Oga<Gt(YTC085)Byg> PMID:22314054
- Pds5b (PDS5 cohesin associated factor B): Pds5b<tm1.2Alos>/Pds5b<tm1.2Alos> PMID:24141881
- Pelo (pelota mRNA surveillance and ribosome rescue factor): Pelo<tm1Imad>/Pelo<tm1Imad> PMID:12556505
- Plk1 (polo like kinase 1): Plk1<Gt(RRR358)Byg>/Plk1<+> PMID:18794363
- Rae1 (ribonucleic acid export 1): Rae1<tm1Jvd>/Rae1<+> PMID:12551952
- Ranbp2 (RAN binding protein 2): Ranbp2<tm1.1Jvd>/Ranbp2<+> PMID:18394993; Ranbp2<tm1Jvd>/Ranbp2<tm1.1Jvd> PMID:18394993; Ranbp2<tm1Jvd>/Ranbp2<tm1Jvd> PMID:18394993
- Rb1 (RB transcriptional corepressor 1): Rb1<tm1Fad>/Rb1<tm1Fad> PMID:16612004
- Recql (RecQ protein-like): Recql<tm1Pjb>/Recql<tm1Pjb> PMID:17158923
- Sgo1 (shugoshin 1): Sgo1<Gt(neo-btk)1Dai>/Sgo1<+> PMID:22262168
- Sirt1 (sirtuin 1): Sirt1<tm1.1Cxd>/Sirt1<tm1.1Cxd> PMID:18835033
- Sirt2 (sirtuin 2): Sirt2<tm1.1Cxd>/Sirt2<tm1.1Cxd> PMID:22014574
- Spast (spastin): Spast<tm1a(KOMP)Wtsi>/Spast<tm1a(KOMP)Wtsi> PMID:36971361
- Stag1 (STAG1 cohesin complex component): Stag1<Gt(P099A04)Wrst>/Stag1<Gt(P099A04)Wrst> PMID:22415365
- Tert (telomerase reverse transcriptase): Tert<tm1Leah>/Tert<tm1Leah> PMID:11102810; Tert<tm1Leah>/Tert<+> PMID:11102810
- Tm9sf5 (transmembrane 9 superfamily member 5): Tm9sf5<em1Dzha>/Tm9sf5<em1Dzha> PMID:34635817
- Top3b (topoisomerase (DNA) III beta): Top3b<tm1Jcw>/Top3b<tm1Jcw> PMID:12591952
- Topors (topoisomerase I binding, arginine/serine-rich): Topors<Gt(DTM034)Byg>/Topors<Gt(DTM034)Byg> PMID:20429939
- Tpx2 (TPX2, microtubule-associated): Tpx2<Gt(D028B03)Wrst>/Tpx2<+> PMID:22266221
- Trp53 (transformation related protein 53): Trp53<tm1Tyj>/Trp53<tm1Tyj> PMID:14702042
- Trp53bp1 (transformation related protein 53 binding protein 1): Trp53bp1<tm1Jc>/Trp53bp1<tm1Jc> PMID:12640136
- Trp63 (transformation related protein 63): Trp63<tm1.1Elrf>/Trp63<tm1.1Elrf> PMID:19570515
- Usp44 (ubiquitin specific peptidase 44): Usp44<tm1.2Pjgl>/Usp44<tm1.2Pjgl> PMID:23187126

Phenotype: aneuploidy
chromosome count is not an exact multiple of the haploid number
Identifier: MP:0004024
Parent terms: is a abnormal chromosome number
